Organism: Homo sapiens
Source: Harmonizome dataset HMDB Metabolites of Enzymes
Set type: metabolite
Association: protein-metabolite associations by manual literature curation
Measurement: association by literature curation

Genes (30):
APOC2, CEL, CES1, CPT1A, CPT1B, CPT2, DGAT1, DGAT2, GPAT3, LIPA, LIPC, LIPE, LIPF, LIPG, LPL, MGLL, MOGAT1, MOGAT2, MOGAT3, MTTP, P4HB, PLB1, PLIN4, PNLIP, PNLIPRP1,
PNLIPRP2, PNLIPRP3, PNPLA2, PNPLA3, PNPLA4

Gene set: TG(16:0/20:0/20:0)[iso3]
Link: http://www.hmdb.ca/metabolites/HMDB05371
